von Ebner's gland
Mus musculus, Alliance of Genome Resources curated wild-type expression

Identifier: EMAPA:38231
Parent terms: part of tongue epithelium
Aspect: anatomical structure

Genes expressed here (4):
- Eya2 (EYA transcriptional coactivator and phosphatase 2): (TS24, knock-in reporter) PMID:37181748; (TS26, knock-in reporter) PMID:37181748
- Six1 (sine oculis-related homeobox 1): (TS26, immunohistochemistry) PMID:37181748
- Sox10 (SRY (sex determining region Y)-box 10): (TS27, RNA in situ) PMID:32098606; (TS28, RNA in situ) PMID:32098606
- Sox2 (SRY (sex determining region Y)-box 2): (TS26, immunohistochemistry) PMID:37181748
